Organism: Homo sapiens
Source: Enrichr library Rare Diseases AutoRIF ARCHS4 Predictions
Set type: genes associated with a disease
Resource: https://amp.pharm.mssm.edu/geneshot/

Genes (200):
A2M, ABCC1, ABCD1, ACP2, ACSM5, ADIPOR2, AGT, AKT1, ALB, ALDH4A1, AMBP, ANO6, AOX1, APH1A, APLP2, APOA5, APOC1, APOC4-APOC2, APOE, APOH, ARHGAP31, ARHGEF11, ASGR2, ATRN, B4GALT5,
BAG6, BCL3, C1QC, C2, C3, C4A, C4B, C5, C8A, C8B, CALR, CD14, CD68, CD81, CDC42BPB, CEBPB, CERS2, CFB, CHMP4B, CHPF2, CLCN7, CLPTM1, CPB2, CREG1, CTSA,
CTSB, CTSD, CTSL, CTSZ, CYFIP1, CYP27A1, DLST, EIF4G1, ENG, EPHX1, ERF, F11, F7, FAM20C, FCGRT, FGA, FGB, FGG, FGL1, FLII, FLVCR2, FOSL2, FTCD, FURIN, GAA,
GALNT2, GANAB, GASK1B, GJB1, GLUD1, GNS, GRINA, GRN, H6PD, HDLBP, HEXB, HPR, HPX, ICAM1, IGF2R, IL13RA1, INF2, ISY1-RAB43, ITGB5, ITIH1, ITIH3, ITIH4, LAMB2, LAMP1, LASP1,
LHFPL2, LRP1, LRP5, LRRC59, MAN2B1, MAPKAPK2, MAT1A, MBL2, MGAT1, MGAT4B, MMP14, MOGS, MST1, MYO9B, NAGLU, NDST1, NECTIN2, NEK6, NFE2L1, NID1, NINJ1, NOMO1, NOMO2, NOP9, NUCB1,
OGFR, ORM1, ORM2, OSGIN1, P4HB, PACSIN2, PAH, PC, PFKFB3, PLAUR, PLEKHM2, PLEKHO2, PLG, PLOD1, PLXNB2, PLXND1, PNPLA6, POR, PPIF, PROC, PSAP, PXDC1, RAB20, RAB35, RAB5C,
RAPGEF1, RRBP1, SBNO2, SCARB1, SDF4, SEC61A1, SEPTIN9, SERPINA5, SERPIND1, SERPINF2, SIRPA, SLC12A4, SLC15A3, SLC39A14, SLC39A7, SLC4A2, SLCO2B1, SMG5, SNX9, SPHK1, SPSB1, SRC, STEAP3, SUPT6H, SURF4,
SZRD1, TAOK2, TBC1D2B, TBC1D9B, TF, TFE3, TGOLN2, TJP2, TLN1, TM9SF4, TMBIM1, TMEM127, TMEM63B, TNIP1, TNS3, TOM1, TPD52L2, TRIP10, TSPAN4, TTYH3, UPF1, VTN, WDR1, WDR81, ZDHHC5

Gene list: Scurvy
